Organism: Mus musculus
Source: Mouse Genome Informatics, Mammalian Phenotype annotations of single-gene genotypes

Genes whose perturbation gives this phenotype (3):
- Gmppa (GDP-mannose pyrophosphorylase A): Gmppa<tm1d(EUCOMM)Wtsi>/Gmppa<tm1d(EUCOMM)Wtsi> PMID:33755596
- Klhl40 (kelch-like 40): Klhl40<tm1.1Itl>/Klhl40<tm1.1Itl> PMID:25940086
- Stim1 (stromal interaction molecule 1): Stim1<tm3Ics>/Stim1<+> PMID:34359900

Phenotype: increased skeletal muscle cell apoptosis
increase in the number of skeletal muscle cells undergoing programmed cell death
Identifier: MP:0020240
Parent terms: is a increased apoptosis; is a abnormal skeletal muscle cell apoptosis
